Relations of Homo sapiens CACNA2D4 in curated interaction databases, through Pathway Commons

CACNA2D4 interacts with CACNA1C (HPRD) [PMID 12181424]; CACNB3 (HPRD) [PMID 12181424].